# ADK

Organism: Homo sapiens
Source: Harmonizome dataset Pathway Commons Protein-Protein Interactions
Set type: interacting protein
Association: protein-protein associations from low-throughput or high-throughput protein-protein interaction data
Measurement: association by data aggregation

adenosine kinase. This gene an enzyme which catalyzes the transfer of the gamma-phosphate from ATP to adenosine, thereby serving as a regulator of concentrations of both extracellular adenosine and intracellular adenine nucleotides. Adenosine has widespread effects on the cardiovascular, nervous, respiratory, and immune systems and inhibitors of the enzyme could play an important pharmacological role in increasing intravascular adenosine concentrations and acting as anti-inflammatory agents. Multiple transcript variants encoding different isoforms have been found for this gene. [provided by RefSeq, Jan 2011] (NCBI Entrez Gene Database, 132)

Genes (526):
AAK1, AARS1, ABCD1, ABL2, ACLY, ACOT8, ACOX3, ACTB, ACTG1, ACTG2, ACTN1, ACTN2, ACTN3, ACTN4, ACVR1, ACVR1B, ACVR2B, ADAM28, ADCK1, AFF4, AFG3L2, AGPAT5, AHCY, AHRR, AIMP1,
ALAD, ALDH18A1, ALDH1L2, ALDH2, ALDOA, ALPK3, ANAPC5, ANAPC7, ANP32A, ANXA2, AP1B1, AP2A1, AP2B1, AP2M1, AP3B1, APEH, ARAF, ARHGAP4, ARHGEF2, ARHGEF7, ATAD1, ATAD3A, ATAD3B, ATAD3C, ATF2,
ATG7, ATL3, ATP1A1, ATP1A2, ATP1A3, ATP1A4, ATP2A1, ATP2A2, ATP2A3, ATP2B1, ATP2B2, ATP2B3, ATP2B4, ATP4A, ATP5F1A, ATP5F1B, ATP5F1C, ATP6V1A, ATP6V1B2, ATP6V1H, ATXN10, AURKA, AURKB, AZI2, BABAM2,
BAG6, BMP2K, BMPR1A, BRAF, BRD3, BRD4, BTK, BUB3, BZW2, C2CD5, CAD, CAMK2B, CAMK2D, CAMK2G, CAMKK2, CAND1, CANX, CAP1, CAPN2, CAPZA1, CARD9, CARS1, CAT, CCNH, CCT2,
CCT3, CCT5, CCT6A, CCT7, CCT8, CDA, CDC37, CDK1, CDK12, CDK13, CDK2, CDK5, CDK7, CDK9, CHI3L1, CKAP4, CLGN, CLK1, CLTC, CNOT10, CNOT11, CNOT3, COLGALT1, COPA, COPB1,
COPB2, COPE, COPG1, COPG2, COQ8A, CORO7, CPSF6, CPT1A, CSDE1, CSE1L, CSK, CSNK1A1, CSNK1D, CSNK1E, CSNK1G3, CSNK2A1, CSNK2A2, CSNK2B, CSTF3, CTPS1, CTPS2, CUL4A, CUL4B, CYFIP1, CYFIP2,
CYRIA, CYRIB, DARS1, DCK, DCTN2, DCTPP1, DDB1, DDOST, DDR1, DHCR24, DHCR7, DHX15, DHX9, DLST, DNAJA1, DNAJA2, DNAJC9, DNM1, DNM1L, DNM2, DNM3, DOCK8, DOK1, DOK2, DPYSL2,
DYNC1I2, DYNC1LI2, DYRK1A, EEF1D, EEF1G, EEF2, EFTUD2, EIF2AK1, EIF2AK4, EIF3B, EIF3D, EIF3F, EIF3H, EIF3J, EIF4A1, EIF4A2, EIF4G1, EIF4G3, ELMO2, EPHB1, EPHB2, EPHB4, ERGIC3, ERLIN1, ERLIN2,
ESYT1, ESYT2, EXOC5, FAF2, FAR1, FASN, FDFT1, FER, FGFR1, FICD, FKBP8, FRYL, FYN, G3BP1, GAK, GALK1, GAPVD1, GARS1, GART, GFPT1, GFPT2, GMPS, GNA12, GNA13, GNAI2,
GNAI3, GNAL, GNAO1, GNAS, GNAT3, GRAMD1A, GRK2, GRK3, GSK3A, GSK3B, HADHA, HADHB, HARS1, HAT1, HCK, HEATR3, HIPK1, HNRNPD, HNRNPH1, HNRNPM, HNRNPR, HNRNPU, HRNR, HSP90AA1, HSP90AA2P,
HSP90AA4P, HSP90AB1, HSP90AB2P, HSP90AB4P, HSP90B1, HSPA9, HSPD1, IARS1, IDH1, IDH2, IKBIP, IKBKB, IKBKG, ILKAP, IMMT, IMPDH2, INPPL1, IPO5, IPO7, IPO8, IPO9, ITGB2, JAK1, JAK2, KARS1,
KCTD12, KHSRP, KIF5A, KIF5B, KIF5C, KIT, KLC1, KPNB1, KTN1, LANCL1, LARS1, LCP1, LIMK1, LIMK2, LMAN2, LPCAT1, LPCAT2, LRPPRC, LRRC8C, LSM14A, LYN, M6PR, MAP2K2, MAP3K11, MAP3K2,
MAP3K3, MAP3K4, MAP4K2, MAP4K5, MAPK1, MAPK14, MAPK3, MAPK6, MAPK9, MARK1, MARK2, MARK3, MARK4, MARS1, MCM2, MCM4, MCM6, MELK, MLLT1, MNAT1, MOGS, MSH2, MTA2, MTOR, MYH9,
MYO1E, MYO1F, NCAPG, NCK2, NCKAP1L, NCSTN, NDUFS1, NEK11, NEK9, NIBAN1, NLK, NOMO1, NONO, NQO2, NRDC, NSF, NTRK1, NUCLEOLIN, NUDT1, OGDH, OGDHL, OLA1, OPLAH, OTULINL, PABPC1,
PABPC3, PABPC4, PAICS, PAK4, PCBP1, PCBP2, PDCD6IP, PDE4A, PDHA1, PDHB, PDIA6, PDPK1, PFKL, PFKP, PHGDH, PIP4K2C, PKMYT1, PKN1, PKN3, PLAA, PLIN3, PLK4, PLOD1, PLS1, PLS3,
POLD1, PPA2, PPP1CA, PPP1CB, PPP1CC, PPP2CB, PPP2R2A, PPT1, PRKAA1, PRKAB1, PRKAB2, PRKACA, PRKACB, PRKAG1, PRKCA, PRKCB, PRKCD, PRKCQ, PRKD2, PRKDC, PRMT1, PRMT5, PRR4, PSMC3, PSMC4,
PSMC5, PSMC6, PSMD1, PSMD11, PSMD12, PSMD13, PSMD14, PSMD2, PSMD3, PSMD6, PSMD7, PTK2, PTK2B, PTPN18, QARS, QDPR, RARS1, RBBP4, RIPK2, RNH1, RNPEP, RPLP0, RPS18, RPS3A, RPS6KA1,
RPS6KA2, RPS6KA3, RRM1, SACK1A, SART3, SCAMP3, SCCPDH, SCFD2, SCYL1, SDHA, SEC16A, SEC23B, SEC63, SERBP1, SERPINB8, SERPINH1, SF3A1, SFXN3, SH3BP1, SHC1, SIK2, SIK3, SLC1A5, SLC25A12, SLC25A13,
SLC25A24, SLC3A2, SLC7A5, SLK, SMARCB1, SPEG, SQOR, SRC, SRD5A3, SRPRA, SRRM2, SSB, STAT3, STK16, STXBP2, SUN2, SURF4, SYK, SYNCRIP, TANK, TAOK1, TAOK3, TARS1, TBK1, TBKBP1,
TEC, TECR, TESK2, TGFBR1, TIMM50, TMEM94, TMPO, TMX1, TNFRSF14, TNIK, TNK1, TNK2, TNPO1, TNPO2, TPP1, TRAP1, TRIM28, TRIP13, TTN, TUBA1B, TUBAL3, TUBB1, TUBB3, TUBB4A, TUBB8,
TUFM, TYK2, UBA1, UBA7, UBC, UBE3C, ULK3, UQCRC2, USP15, VARS1, VCP, VDAC2, VPS35, WASHC5, WDR77, WEE1, XPO1, XPO4, XPO7, XPOT, XRCC4, XRCC5, XRCC6, YES1, ZMPSTE24,
ZWILCH

Link: http://www.ncbi.nlm.nih.gov/gene/132
